GO0035313 wound healing spreading of epidermal cells
Rattus norvegicus, miEAA, miRWalk GO mature

microRNAs (1):
- rno-miR-29b-3p
